# cleft palate, cardiac defects, and intellectual disability

Organism: Danio rerio
Source: Alliance of Genome Resources disease annotations
Evidence codes: IEA electronic annotation

A syndrome characterized by a combination of congenital heart defects, variable cleft lip/palate, short stature, microcephaly, and digital anomalies that has material basis in heterozygous mutation in the MEIS2 gene on chromosome 15q14.

Associated genes (2):
- meis2a (Meis homeobox 2a): implicated via orthology, IEA based on MEIS2 (Hsa)
- meis2b (Meis homeobox 2b): implicated via orthology, IEA based on MEIS2 (Hsa)

Identifier: DOID:0111697
Synonyms: Cardiac Malformation, Cleft Lip-Palate, Microcephaly and Digital Anomalies; cleft palate, cardiac defects, and impaired intellectual development; cleft palate, cardiac defects, and mental retardation; CPCMR
Parent terms: is a autosomal dominant disease; is a microcephaly; is a congenital heart disease; is a cleft palate; is a cleft lip
